# cellular response to cycloheximide (GO:0071409)

Organism: Rattus norvegicus
Source: miEAA, GO Annotations indirect mature

microRNAs (5):
rno-miR-146a-5p, rno-let-7a-5p, rno-miR-18a-5p, rno-miR-146b-5p, rno-miR-135a-5p
